negative regulation of miRNA-mediated gene silencing
Homo sapiens, Harmonizome dataset GO Biological Process Annotations 2025

Link: http://amigo.geneontology.org/amigo/term/GO:0060965
Set type: biological process
Association: gene-biological process associations from curated gene annotations
Measurement: association by literature curation

Genes (7):
- ELOB (elongin B)
- FMR1 (fragile X messenger ribonucleoprotein 1)
- ELAVL1 (ELAV like RNA binding protein 1)
- ZSWIM8 (zinc finger SWIM-type containing 8)
- DND1 (DND microRNA-mediated repression inhibitor 1)
- ZC3H10 (zinc finger CCCH-type containing 10)
- ELOC (elongin C)
